Organism: Rattus norvegicus
Source: Reactome, Enrichment Map gene sets
Note: members projected from human orthologs

Genes (17):
- Arhgef6 (Rac/Cdc42 guanine nucleotide exchange factor 6)
- Cdc42 (cell division cycle 42)
- Gnb1 (G protein subunit beta 1)
- Gnb2 (G protein subunit beta 2)
- Gnb3 (G protein subunit beta 3)
- Gnb4 (G protein subunit beta 4)
- Gnb5 (G protein subunit beta 5)
- Gng10-ps1 (G protein subunit gamma 10, pseudogene 1)
- Gng11 (G protein subunit gamma 11)
- Gng12 (G protein subunit gamma 12)
- Gng3 (G protein subunit gamma 3)
- Gng4 (G protein subunit gamma 4)
- Gng5 (G protein subunit gamma 5)
- Gng7 (G protein subunit gamma 7)
- Gng8 (G protein subunit gamma 8)
- Gngt1 (G protein subunit gamma transducin 1)
- Pak1 (p21 (RAC1) activated kinase 1)

Pathway: G beta:gamma signalling through CDC42
Identifier: R-RNO-8964616.1
